Phenotype: lipid localization
Species: Danio rerio
Database: ZFIN single-gene phenotypes, by affected structure or process
Description: Any process in which a lipid is transported to, or maintained in, a specific location.
Identifier: GO:0010876
Synonyms: lipid localisation
Parent terms: is a macromolecule localization
Child terms with annotated genes: lipid transport (3)
Aspect: biological process

Genes whose perturbation gives this phenotype (3):
- mbtps1 (membrane-bound transcription factor peptidase, site 1): (disrupted) mbtps1<tr6722/tr6722> (AB) ZDB-PUB-031119-11
- mbtps2 (membrane-bound transcription factor peptidase, site 2): (disrupted) WT + MO2-mbtps2 ZDB-PUB-031119-11
- scap (SREBF chaperone): (disrupted) WT + MO1-scap ZDB-PUB-031119-11

Further genes annotated to more specific terms (3):
abcd1, angptl3, npc1
